# Proliferative Inflammatory Atrophy

Organism: Homo sapiens
Source: DisGeNET, all sources
Class: Disease or Syndrome

Score below 0.1, mostly text-mined (24):
GSTP1, AR, CDKN1B, PTGS2, DYNLL1, CIB1, KLK3, CTNNB1, MTOR, IL1B, KRT5, MET, MYC, RIT2, RPE65, UVRAG, VDR, BTG2, TP63, EBP, CKAP4, HPGDS, CXXC5, RICTOR

UMLS: C3273239
